Disease: progressive myoclonus epilepsy 5
Species: Rattus norvegicus
Database: Rat Genome Database disease ontology annotations
Description: This disease is a neurological disorder characterized by early-onset progressive ataxia associated with myoclonic seizures, generalized tonic-clonic seizures (which are often sleep-related), and sometimes mild intellectual disability.
Identifier: DOID:9008631
Synonyms: EPM5; PME type 5; PROGRESSIVE MYOCLONIC EPILEPSY TYPE 5; Progressive myoclonus epilepsy type 5
Parent terms: is a progressive myoclonus epilepsy
Evidence codes: ISO sequence orthology

Genes annotated directly (3):
- Polg (DNA polymerase gamma, catalytic subunit): ISO from ClinVar PMID:11431686; ISO from ClinVar PMID:30255931; ISO from ClinVar PMID:30306720; 5 more
- Prickle2 (prickle planar cell polarity protein 2): ISO from ClinVar PMID:17576681
- Twnk (twinkle mtDNA helicase): ISO from ClinVar PMID:25741868
